Porphobilinogen deaminase (HMBS)
Therapeutic Target Database, clinical trial target

Gene: HMBS
Synonyms: Preuroporphyrinogen synthase; PBGD; Hydroxymethylbilane synthase; HMBS
Class: Alkyl aryl transferase
EC number: EC 2.5.1.61
Function: Tetrapolymerization of the monopyrrole PBG into the hydroxymethylbilane pre-uroporphyrinogen in several discrete steps.

Drugs by highest clinical status
Phase 2: P-9808 (modulator)
